inferior vena cava
Mus musculus, Alliance of Genome Resources curated wild-type expression

Identifier: EMAPA:18416
Parent terms: is a vena cava
Aspect: anatomical structure

Genes expressed here (9):
- Tmod1 (tropomodulin 1): (TS28, knock-in reporter) PMID:25721257
- Pdlim7 (PDZ and LIM domain 7): (TS26, knock-in reporter) PMID:24278323
- Fxn (frataxin): (TS24, RNA in situ) PMID:9331900
- Mir154 (microRNA 154): (TS20, RNA in situ) PMID:30578296
- Vsnl1 (visinin-like 1): (TS22, RNA in situ) PMID:22138150; (TS26, immunohistochemistry) PMID:22138150; 1 more
- Csrp2 (cysteine and glycine-rich protein 2): (TS24, RNA in situ) PMID:11748300
- Adam8 (a disintegrin and metallopeptidase domain 8): (TS22, RNA in situ) PMID:15580619
- Abhd2 (abhydrolase domain containing 2): (TS28, knock-in reporter) PMID:15721306
- Tbx5 (T-box 5): (TS21, RNA in situ) PMID:10373308
